# XIST

Organism: Homo sapiens
Source: miEAA, miRTarBase mature

microRNAs (4):
hsa-miR-144-3p, hsa-miR-152-3p, hsa-miR-210-3p, hsa-miR-449a
